ZSCAN31 (zinc finger and SCAN domain containing 31)
Homo sapiens, ChEA3 tissue library, cervix

Content: genes co-expressed with the factor in samples of this tissue

Co-expressed genes (300):
TTC23L, SORCS1, BTF3L4P1, MAP2K4P1, FSTL4, RP11-167N24.3, H2AZP4, RP11-715F3.1, RP11-101O6.2, RCVRN, S100A5, RP11-20I20.1, TEX38, CBLN3, RGP1, MINDY4, AC079741.2, AC006987.4, MYOCD, WFDC12, FCF1P7, RP11-504G3.4, C1orf146, CTD-2017C7.3, RP11-302M6.4,
RP11-9M16.3, NUTM1, SELENOV, RP5-1073F15.1, ADGRG4, RP11-457I16.4, VSIG8, COX6B1P5, CTD-2228K2.2, GABRB2, CHODL, COX5BP2, ZNF29P, SPDYE21, CTD-2339M3.1, LDHAL6FP, RP4-612C19.2, RP3-406A7.5, DUX4, RP11-382D8.3, YPEL5P2, INSRR, MIPEPP1, TPM3P1, RP3-407E4.3,
RAC1P7, AC013410.2, ST8SIA3, RP11-927P21.6, RP11-95J11.1, OR5BH1P, KRT8P4, AIG1P1, H1-1, AADACL3, COX6CP10, RPS2P41, GTF2IP9, CTD-2583A14.10, ATP5MFP6, RP11-764I5.1, RPS3P2, MRPL35P1, RP11-81B10.2, AC131056.6, H3P26, ZSCAN5DP, AC114812.9, MYBPH, AC013410.1,
BANF1P1, RP11-478C1.8, NUTM2HP, RP11-692E14.1, COX7A2P1, SEPTIN7P1, MYL6P2, PDE1C, RP11-667M19.5, RP4-581O6.1, FABP5P15, HIGD1AP16, GTF3AP1, CTC-830E23.1, MTATP6P24, RP11-95I19.2, CYCSP11, AC016909.2, MTND4LP9, RP11-57B24.2, RP11-624D20.1, RP4-758J24.4, AC005351.1, AC013286.1, RP3-348I23.3,
RP11-356O22.4, RLIMP2, RP11-629O1.3, AMMECR1LP1, RP11-109M19.4, ANP32CP, SERBP1P4, EIF4BP5, RP11-927P21.12, SNRPGP3, MED1, DMRTC1B, OCLM, ARR3, DPRXP3, AC007312.3, RP11-726G23.12, HDAC1P2, RP11-460B17.1, RP11-241J12.1, HNRNPA1P49, RPL12P44, PHF5AP1, RP11-309L24.6, COQ10BP2,
PIP5K1A, DMRTC1, RP4-592A1.2, GGT8P, KRT17P7, PHB1P2, IGKV1OR2-108, ATP6V0CP2, EIF4HP1, RANP9, KRT86, ALG3P1, TNMD, COX7CP1, RP11-572M11.2, KIF25, PRPS1P2, RP11-662B19.1, POGZ, BX072566.1, UBE2CP1, MORF4L1P1, RP11-427P5.3, BNIP3P42, AC023271.1,
KCNIP3, MROH5, RP3-425C14.6, RP11-359B20.1, CTC-493P15.2, CBX3P5, POTED, RP11-46A10.6, RP11-214K3.5, DDI2, RPEL1, SH3BP5, OR7E117P, AC010132.11, AC083862.6, RP11-692M12.5, ATP5MC1P6, MFSD1P1, CTB-2L9.1, GABRQ, RPL36AP48, AL365181.1, LRRC38, RP11-12A20.11, RP4-814D15.1,
NOP9, RP11-328C8.2, RP11-8L18.2, COX6CP13, RAP1AP, RP11-170N16.2, RP11-167P22.4, MARK3P3, TRAJ30, ATP1B1P1, MTCO3P2, RPS20P33, RP11-411G7.2, RP11-410C4.2, AC010878.3, CHCHD4P3, HSFX2, RP11-556O9.3, DNAJC19P6, TBCAP2, COLEC10, ARL5AP2, RP11-166O4.4, SHMT1P1, RP11-731C17.1,
RP4-612C19.1, CAMK1D, CTD-3088G3.4, TMEM72, CACNA2D4, RP13-685P2.7, NBPF2P, RP1-138A5.2, GATA1, RP11-174O3.3, ANGPTL8, AC007256.5, AC002400.1, RHBDL3, RP13-225O21.5, RP11-831F12.3, SNX18P7, OR7E155P, RP11-1060J15.3, FLACC1, PRDX3P2, MARK2P9, NACAD, WNK1, SCMH1,
RP11-325E5.4, NANOGP5, UBE2E1, DADB-127H9.10, RP11-325E14.5, RP11-548K12.12, HNRNPH1P1, CHRDL2, RPL26P9, RIBC1, MTCYBP14, AC005033.6, RP11-63A23.2, CTD-2146O16.1, RP11-255A11.4, PHB1P15, CCT7P1, RP11-240B13.2, PLET1, SLC13A4, GRAPL, MTF1, RPS15AP10, FOSL1P1, RP3-466I7.1,
TNPO3, OR52J1P, KBTBD4, SPRING1, RP11-268I9.1, SYT2, AVPR2, RP3-497J21.1, S100A3, RP11-82K18.2, VSTM2B, RP11-553D4.2, PEG10, RP11-641C17.1, EPB41, AP000351.4, PTPRT, RP11-1281K21.9, TCF20, RP11-11N6.1, OR6W1P, RP11-512F24.1, RPL7P57, SH3GL1P1, LA16C-431H6.6,
DRP2, RP11-248E9.4, ANO7, TRIM17, SPDYE2, TMPRSS6, RP11-95P9.1, RP11-640N20.6, RP11-62J1.3, SYCP2L, HSPE1P2, AURKC, H2BC7, LL0XNC01-131B10.2, HPR, HOXB9, WDR70, PHC1P1, CHADL, AC069368.3, SLCO2A1, AL121578.7, CHIAP2, RP11-391J13.1, WDR82P1
